mago (mago nashi)
Drosophila melanogaster, TFLink, small- and large-scale evidence

Targets (38):
- 4E-T (eIF4E-Transporter)
- ABCD
- Ank (Ankyrin)
- anne (anne boleyn)
- apolpp (apolipophorin)
- Arl4 (ADP ribosylation factor-like 4)
- Asator (asator)
- ATPsynbeta (ATP synthase, beta subunit)
- Cadps (Calcium-dependent secretion activator)
- CaMKII (Calcium/calmodulin-dependent protein kinase II)
- CG11076 (uncharacterized protein)
- CG11360 (uncharacterized protein)
- CG31998 (uncharacterized protein)
- CG31998-RA
- CG32016-RC
- CG32017 (uncharacterized protein)
- Crk (Crk oncogene)
- Dyrk3 (Dual-specificity tyrosine phosphorylation-regulated kinase 3)
- Ephrin (ephrin)
- ey (eyeless)
- gw (gawky)
- Hcf (Host cell factor)
- Kif3C (Kinesin family member 3C)
- MED26 (Mediator complex subunit 26)
- myo (myoglianin)
- ND-49 (NADH dehydrogenase (ubiquinone) 49 kDa subunit)
- pan (pangolin)
- PlexA (Plexin A)
- plexA-RB
- PlexB (Plexin B)
- PMCA (plasma membrane calcium ATPase)
- Rad23 (Rad23)
- Rnf11 (Ring finger protein 11)
- RpS3A (Ribosomal protein S3A)
- Slip1 (SLo interacting protein 1)
- Sox102F (Sox102F)
- Zip102B (Zinc/iron regulated transporter-related protein 102B)
- Zyx (Zyxin)
